negative regulation of DNA-templated transcription
Homo sapiens, Harmonizome dataset GO Biological Process Annotations 2023

Any process that stops, prevents, or reduces the frequency, rate or extent of cellular DNA-templated transcription. (Gene Ontology, GO_0045892)

Link: http://amigo.geneontology.org/amigo/term/GO_0045892
Set type: biological process
Association: gene-biological process associations from curated gene annotations
Measurement: association by literature curation

Genes (1026):
AASS, ACTR6, ACTRT1, ACVR2B, ADIPOQ, AEBP1, AHR, AKR1B1, ALX1, ANKRD2, APBB1, APBB2, ARID4A, ARID4B, ARID5A, ARID5B, ASCL1, ASCL2, ATF2, ATF3, ATF4, ATF5, ATF7IP, ATN1, ATOH8,
ATP8B1, ATXN1, AURKB, AZF1, BACH1, BACH2, BAHD1, BASP1, BATF3, BAZ2A, BCL11A, BCL3, BCL6, BCL6B, BCL7A, BCLAF1, BCOR, BCORL1, BEND3, BEND5, BHLHE40, BHLHE41, BIN1, BIRC5, BMAL1,
BMI1, BMP2, BMP4, BMP6, BMP7, BPTF, BRCA1, BRD7, BRMS1, BRMS1L, BTAF1, BTRC, C1QBP, CALCA, CALR, CAPN3, CAV1, CBFA2T2, CBFA2T3, CBFB, CBX1, CBX2, CBX3, CBX4, CBX5,
CBX6, CBX7, CBX8, CBY1, CCAR2, CCDC85B, CCND1, CD38, CDC73, CDK5, CDK5R1, CDKN1B, CDKN1C, CDKN2A, CDX2, CEBPA, CEBPB, CENPF, CGGBP1, CHD3, CHD4, CHD8, CIART, CIC, CIITA,
CIPC, CITED1, CITED2, CLOCK, CNBP, CNOT1, CNOT2, CNOT7, COMMD7, COPS2, CPEB3, CREB1, CREB3L1, CREBBP, CREBZF, CREM, CRY1, CRY2, CRYAB, CRYM, CSF2, CTBP1, CTBP2, CTCF, CTNNB1,
CTR9, CUX1, CUX2, CXXC5, CYP27B1, DAB2, DAB2IP, DACH1, DACT1, DAP, DAXX, DCAF1, DDIT3, DDX20, DDX5, DEAF1, DEDD2, DEPDC1, DICER1, DKK1, DKK3, DLG1, DLL4, DLX1, DLX2,
DLX4, DMAP1, DMBX1, DMRT1, DNAJA3, DNAJB1, DNAJB4, DNMT3A, DNMT3B, DNMT3L, DPEP1, DPF2, DR1, DRAP1, DUSP22, DUSP26, E2F1, E2F6, E2F7, E2F8, E4F1, EDN1, EDNRB, EED, EFNA1,
EHMT1, EHMT2, EID1, EID2, EID2B, ELANE, ELF3, ELK3, ELK4, EN1, ENO1, EOMES, EP300, EPC1, EPO, EREG, ERF, ERN2, ESR1, ESR2, ESX1, ETS2, ETV5, ETV6, ETV7,
EZH1, EZH2, EZR, FAM220A, FAM220BP, FASLG, FBP1, FBXW11, FERD3L, FGFR2, FHL2, FLCN, FLNA, FLYWCH1, FNIP1, FNIP2, FOSB, FOXC1, FOXC2, FOXD1, FOXD3, FOXE1, FOXG1, FOXJ1, FOXK1,
FOXK2, FOXL2, FOXM1, FOXN3, FOXO1, FOXO3, FOXP1, FOXP2, FOXP3, FOXS1, FRK, FST, GADD45A, GAS6, GATA1, GATA2, GATA3, GATA4, GATA5, GATA6, GATAD2A, GATAD2B, GCFC2, GCLC, GET1,
GFI1, GFI1B, GLI2, GLI3, GLIS1, GLIS2, GLIS3, GMNN, GPS2, GTF2IRD1, GZF1, H1-5, HAMP, HAND1, HCFC1, HCFC2, HDAC1, HDAC10, HDAC2, HDAC3, HDAC4, HDAC5, HDAC6, HDAC8, HDAC9,
HDGF, HES1, HES5, HESX1, HEXIM1, HEXIM2, HEY1, HEY2, HEYL, HHEX, HIC1, HIC2, HIF1A, HINFP, HIVEP1, HJV, HMBOX1, HMGA1, HMGA2, HMGB1, HMGB2, HMX1, HNF4A, HNRNPK, HNRNPL,
HNRNPU, HOXA7, HOXB13, HOXD9, HSBP1, HSF1, HSF4, HSPA1A, HSPA8, ID1, ID2, ID3, ID4, IFI16, IFI27, IFNA2, IFNG, IFNL1, IGBP1, IGF2, IKZF1, IKZF4, IKZF5, IL33, IL4,
ILF3, IMPACT, ING1, ING2, ING4, INPP5K, INSL6, INSM1, INSM2, IRF1, IRF2, IRF2BP1, IRF2BP2, IRF2BPL, IRF7, IRF8, IRX1, IRX2, IRX3, ISL1, JAZF1, JDP2, JUN, JUND, KANK2,
KAT5, KAT6A, KAT6B, KAT8, KCNIP3, KCTD1, KDM1A, KDM1B, KDM2A, KDM2B, KDM4A, KDM5C, KDM8, KHDRBS1, KLF10, KLF11, KLF12, KLF2, KLF4, KLF7, KLF8, KMT5A, L3MBTL1, L3MBTL3, LANCL2,
LARP7, LBH, LCOR, LDB1, LDB2, LEF1, LEFTY1, LHX1, LHX9, LILRB4, LIMD1, LIMS1, LIN37, LINC-PINT, LOC729458, LOXL2, LOXL3, LRRFIP1, LYAR, MACROH2A1, MACROH2A2, MAD2L2, MAEL, MAF, MAF1,
MAFB, MAFF, MAFG, MAFK, MAGEA1, MAGEA10, MAGEA11, MAGEA12, MAGEA13P, MAGEA2, MAGEA3, MAGEA4, MAGEA8, MAGEA9, MAGEB1, MAGEB10, MAGEB16, MAGEB17, MAGEB18, MAGEB2, MAGEB3, MAGEB4, MAGEB5, MAGEB6, MAGEB6B,
MAGEC1, MAGEC2, MAGEC3, MAGED1, MAGED2, MAGED4, MAGEE2, MAGEF1, MAGEH1, MAGEL2, MAP2K5, MAP3K10, MAX, MAZ, MBD2, MBD3, MBD3L1, MBD3L2, MBD3L3, MBD3L4, MBD3L5, MCPH1, MDFI, MDFIC, MDM2,
MDM4, MECOM, MECP2, MED1, MED9, MEF2A, MEF2C, MEIS2, MEN1, MESP1, METTL13, MIDEAS, MIER1, MIER2, MIER3, MITF, MLIP, MLX, MLXIPL, MNT, MORC3, MOSPD1, MPHOSPH8, MSX2, MTA1,
MTA2, MTA3, MTDH, MTERF3, MUC1, MXD1, MXD4, MXI1, MYB, MYBBP1A, MYC, MYH2, MYOZ1, MYOZ2, MYT1L, MZF1, N4BP2L2, NAB1, NAB2, NACC1, NACC2, NCOA5, NCOR1, NCOR2, NDN,
NDUFA13, NEUROG3, NFATC3, NFATC4, NFIB, NFIC, NFIL3, NFIX, NFKB1, NFX1, NIBAN2, NIF3L1, NIPBL, NKAP, NKRF, NKX2-1, NKX2-5, NKX3-1, NKX6-1, NKX6-2, NKX6-3, NMNAT1, NOC2L, NOG, NONO,
NOP53, NOTCH1, NOTCH4, NPAS1, NR0B1, NR0B2, NR1D1, NR1D2, NR1H2, NR1H3, NR1H4, NR1I2, NR1I3, NR2C1, NR2C2, NR2E1, NR2E3, NR2F1, NR2F2, NR2F6, NR3C1, NR4A2, NR4A3, NR6A1, NRG1,
NRIP1, NSD1, NSMCE3, NUPR2, OGT, ORC2, OSR2, OTP, OTUD7B, OXSR1, PA2G4, PARP1, PARP15, PARP9, PASD1, PATZ1, PAX2, PAX6, PAX9, PBXIP1, PCGF1, PCGF2, PCGF6, PDCD4, PDE2A,
PDGFB, PEG3, PER1, PER2, PER3, PEX14, PEX2, PFDN5, PHB1, PHB2, PHF12, PHF14, PHF21A, PHF6, PIAS4, PLCB1, PLK1, PLK3, PML, POU2F1, POU3F3, POU4F1, POU4F2, POU5F1, POU6F1,
PPARA, PPARD, PPARG, PPID, PPM1A, PPM1F, PRAME, PRDM1, PRDM11, PRDM12, PRDM16, PRDM2, PRDM5, PRDM6, PRDX5, PRICKLE1, PRKN, PRMT2, PRMT6, PROX1, PSEN1, PSMD10, PSPC1, PTCH1, PTPRK,
PURA, QARS1, RARA, RARB, RARG, RB1, RBAK, RBBP4, RBBP7, RBFOX2, RBM15, RBM15B, RBPJ, RCOR1, RCOR2, RCOR3, RELA, REST, RFX3, RING1, RIOX1, RIPPLY1, RIPPLY2, RIPPLY3, RITA1,
RLIM, RNF2, RORB, RORC, RPL10, RPL17, RPS14, RPS6KA5, RREB1, RRP8, RSF1, RTF1, RUNX1, RUNX1T1, RUNX2, RUNX3, RXRA, SALL1, SAMD1, SAP18, SAP30, SAP30L, SARS1, SATB1, SBNO2,
SCMH1, SCRT1, SCRT2, SDCBP, SDR16C5, SEMA4D, SET, SETDB2, SF3B3, SFMBT1, SFPQ, SFRP1, SFRP2, SHC1, SHH, SHOX2, SIN3A, SIN3B, SINHCAF, SIRT1, SIRT2, SIRT6, SIRT7, SIX3, SIX4,
SKI, SKOR1, SKOR2, SLA2, SMAD2, SMAD3, SMAD4, SMAD7, SMARCA2, SMARCA4, SMARCA5, SMARCC2, SMARCE1, SMURF2, SMYD2, SNAI1, SNAI2, SNCA, SNW1, SNX6, SOX1, SOX10, SOX11, SOX12, SOX13,
SOX14, SOX15, SOX18, SOX2, SOX3, SOX30, SOX4, SOX7, SOX8, SOX9, SP100, SP2, SPACDR, SPDEF, SPEN, SPI1, SPINDOC, SREBF2, SRF, SRY, SSX1, STAT1, STAT3, SUDS3, SUFU,
SUMO1, SUMO4, SUPT4H1, SUPT5H, SUV39H1, SUV39H2, TAF1, TAF3, TAF7, TAF9B, TBL1X, TBL1XR1, TBR1, TBX2, TBX20, TBX21, TBX22, TBX3, TBX6, TBXT, TCEAL7, TCERG1, TCF21, TCF23, TCF25,
TCF3, TCF7L2, TCFL5, TCP10L, TENM2, TET1, TFAP2A, TFAP2B, TFAP4, TFDP2, TFEC, TGFB1, TGIF1, TGIF2, TGIF2LX, TGIF2LY, THAP1, THAP11, THAP5, THAP7, THRA, THRB, TIMELESS, TLE1, TLE2,
TLE5, TLE6, TMPRSS6, TNF, TNFRSF4, TNFSF4, TNP1, TP53, TP63, TPR, TRAF6, TRERF1, TRIB3, TRIM27, TRIM28, TRIM33, TRIM37, TRO, TRPS1, TSHZ3, TWIST1, TWIST2, UBA2, UBE2D1, UBE2D3,
UBE2I, UBE2V1, UHRF1, UIMC1, URI1, USP2, USP47, USP9X, UXT, VEGFA, VGLL4, VPS72, VSX2, WDR82, WFS1, WNT11, WNT4, WNT5A, WT1, WWC1, WWC2, WWC3, WWP1, WWP2, XCL1,
XRCC5, XRCC6, YAF2, YAP1, YEATS2, YWHAQ, YWHAZ, YY1, ZBED2, ZBED6, ZBTB1, ZBTB10, ZBTB12, ZBTB14, ZBTB16, ZBTB17, ZBTB18, ZBTB2, ZBTB20, ZBTB21, ZBTB25, ZBTB26, ZBTB32, ZBTB33, ZBTB34,
ZBTB35, ZBTB37, ZBTB38, ZBTB39, ZBTB4, ZBTB45, ZBTB46, ZBTB49, ZBTB5, ZBTB6, ZBTB7A, ZBTB8A, ZC3H4, ZC3H8, ZEB1, ZEB2, ZFHX3, ZFP36, ZFP37, ZFP57, ZFP69, ZFP69B, ZFP90, ZFPM1, ZFPM2,
ZFTA, ZGLP1, ZGPAT, ZHX1, ZHX2, ZHX3, ZIC2, ZKSCAN3, ZMYM2, ZMYM5, ZMYND11, ZMYND15, ZMYND8, ZNF10, ZNF12, ZNF124, ZNF133, ZNF134, ZNF136, ZNF140, ZNF141, ZNF148, ZNF169, ZNF174, ZNF175,
ZNF177, ZNF180, ZNF19, ZNF20, ZNF202, ZNF205, ZNF217, ZNF219, ZNF224, ZNF239, ZNF24, ZNF248, ZNF25, ZNF253, ZNF254, ZNF256, ZNF263, ZNF266, ZNF268, ZNF274, ZNF281, ZNF282, ZNF3, ZNF304, ZNF318,
ZNF337, ZNF343, ZNF345, ZNF350, ZNF366, ZNF398, ZNF404, ZNF423, ZNF425, ZNF431, ZNF436, ZNF439, ZNF440, ZNF469, ZNF487, ZNF491, ZNF503, ZNF512B, ZNF529, ZNF536, ZNF540, ZNF541, ZNF550, ZNF554, ZNF555,
ZNF556, ZNF557, ZNF558, ZNF559, ZNF560, ZNF566, ZNF568, ZNF572, ZNF582, ZNF587B, ZNF589, ZNF596, ZNF599, ZNF608, ZNF614, ZNF619, ZNF620, ZNF639, ZNF641, ZNF658, ZNF669, ZNF674, ZNF675, ZNF684, ZNF69,
ZNF692, ZNF703, ZNF705A, ZNF705B, ZNF705D, ZNF705EP, ZNF705G, ZNF706, ZNF746, ZNF749, ZNF750, ZNF75A, ZNF764, ZNF77, ZNF777, ZNF778, ZNF785, ZNF79, ZNF8, ZNF827, ZNF846, ZNF875, ZNF891, ZP3, ZSCAN10,
ZSCAN2
